Organism: Mus musculus
Source: Gene Ontology annotations
Aspect: biological process
Evidence codes: IBA biological aspect of ancestor; IDA direct assay; IEA electronic annotation; IMP mutant phenotype; ISO sequence orthology

Genes annotated directly (11):
- Bpifa1 (BPI fold containing family A, member 1): involved in, IBA; IEA
- Camp (cathelicidin antimicrobial peptide): involved in, IMP PMID:17012259; IBA; IEA; ISO
- Cxcl5 (C-X-C motif chemokine ligand 5): involved in, IBA; IEA
- Defa20 (defensin, alpha, 20): involved in, IDA PMID:15297466; IBA
- Defa4 (defensin, alpha, 4): involved in, IMP PMID:15297466; IBA
- Fau (FAU ubiquitin like and ribosomal protein S30 fusion): involved in, IDA PMID:10496312; IEA; ISO
- Hrg (histidine-rich glycoprotein): involved in, IMP PMID:18797515; IBA; ISO
- Krt6a (keratin 6A): involved in, IMP PMID:23006328
- Pf4 (platelet factor 4): involved in, IMP PMID:23245326; IBA
- Reg3g (regenerating islet-derived 3 gamma): involved in, IDA PMID:16931762; IBA; ISO
- Rnase6 (ribonuclease, RNase A family, 6): involved in, IDA PMID:25075772; IBA; ISO

Genes annotated directly: involved in, IEA; ISO (7):
- F2 (coagulation factor II)
- Fam3a (FAM3 metabolism regulating signaling molecule A)
- Ltf (lactotransferrin)
- Pglyrp1 (peptidoglycan recognition protein 1)
- Pglyrp3 (peptidoglycan recognition protein 3)
- Pla2g1b (phospholipase A2, group IB, pancreas)
- Rpl30 (ribosomal protein L30)

Genes annotated directly: involved in, IBA; ISO (43):
- Ang (angiogenin, ribonuclease, RNase A family, 5)
- Ang2 (angiogenin, ribonuclease A family, member 2)
- Ang3 (angiogenin, ribonuclease A family, member 3)
- Ang4 (angiogenin, ribonuclease A family, member 4)
- Ang5 (angiogenin, ribonuclease A family, member 5)
- Ang6 (angiogenin, ribonuclease A family, member 6)
- Ccl1 (C-C motif chemokine ligand 1)
- Ccl19 (C-C motif chemokine ligand 19)
- Ccl21a (C-C motif chemokine ligand 21 (serine))
- Ccl21b (C-C motif chemokine ligand 21B (leucine))
- Ccl22 (C-C motif chemokine ligand 22)
- Ccl25 (C-C motif chemokine ligand 25)
- Ccl27a (C-C motif chemokine ligand 27A)
- Ccl28 (C-C motif chemokine ligand 28)
- Ccl8 (C-C motif chemokine ligand 8)
- Cxcl13 (C-X-C motif chemokine ligand 13)
- Cxcl14 (C-X-C motif chemokine ligand 14)
- Defa1 (defensin, alpha 1)
- Defa10 (defensin, alpha, 10)
- Defa11 (defensin, alpha, 11)
- Defa13 (defensin, alpha, 13)
- Defa14 (defensin, alpha, 14)
- Defa15 (defensin, alpha, 15)
- Defa16 (defensin, alpha, 16)
- Defa17 (defensin, alpha, 17)
- Defa2 (defensin, alpha, 2)
- Defa23 (defensin, alpha, 23)
- Defa24 (defensin, alpha, 24)
- Defa25 (defensin, alpha, 25)
- Defa26 (defensin, alpha, 26)
- Defa28 (defensin, alpha, 28)
- Defa3 (defensin, alpha, 3)
- Defa30 (defensin, alpha, 30)
- Defa31 (defensin, alpha, 31)
- Defa34 (defensin, alpha, 34)
- Defa40 (defensin, alpha, 40)
- Defa5 (defensin, alpha, 5)
- Defa7 (defensin, alpha, 7)
- Defa8 (defensin, alpha, 8)
- Defa9 (defensin, alpha, 9)
- Gm5849 (predicted gene 5849)
- H2bc21 (H2B clustered histone 21)
- S100a9 (S100 calcium binding protein A9 (calgranulin B))

Genes annotated directly: involved in, IBA (37):
Bpifa5 Ccl11 Ccl12 Ccl2 Ccl21c Ccl24 Ccl26 Ccl3 Ccl4 Ccl5 Ccl6 Ccl7 Ccl9 Cx3cl1 Cxcl15 Defa-rs10 Defa-rs12 Defa-rs2 Defa12 Defa21 Defa22 Defa29 Defa35 Defa41 H2bc12
H2bc14 H2bc18 H2bc22 H2bc26 H2bc27 H2bc3 H2bc9 Reg1 Reg2 Reg3a Reg3b Xcl1

Genes annotated directly: involved in, ISO (37):
Gapdh, Gapdhrt, Defa27, Defb1, Ccl17, Romo1, B2m, Cxcl9, Cxcl12, Kng2, Tslp, Cxcl10, Rps19, Hmgn2, Ppbp, Leap2, Rpl39, Hamp, Defb21, Tac1, Lgals3, Pglyrp4, Nts, Defb22, Hamp2,
Npy, App, Pomc, Adm, Bpi, Ccl20, Gapdhrt2, Nppb, Vip, Galp, Dmbt1, Kng1

Further genes annotated to more specific terms (7):
Lgals4, Klk5, Mmp7, Fam3d, Klk7, Elane, Lgals6

GO term: antimicrobial humoral immune response mediated by antimicrobial peptide
An immune response against microbes mediated by anti-microbial peptides in body fluid.
Identifier: GO:0061844
Synonyms: antimicrobial peptide-mediated antimicrobial humoral response
Parent terms: is a antimicrobial humoral response
Child terms with annotated genes: antimicrobial peptide production (7)
